steroid 7-alpha-hydroxylase activity (GO:0008387)
Homo sapiens, miEAA, GO Annotations indirect mature

microRNAs (2):
- hsa-miR-335-5p
- hsa-miR-9-5p
